# CBX8 K562 hg19

Organism: Homo sapiens
Source: Enrichr library ENCODE TF ChIP-seq 2015
Set type: target genes near binding peaks of a transcription factor in ChIP experiments
Resource: http://genome.ucsc.edu/ENCODE/downloads.html

Genes (1997):
AKAP5, NPTX1, TAMM41, LOC100134229, ASB4, PDZD4, MIR203A, ZNF488, FLT3, ATOH7, PTPN21, ATL1, DNAH8, FOXG1, AGR3, LGI3, DOCK3, KLF5, PTGIS, RPP38, SERPINE3, LPO, GPR31, SNORA26, MICAL3,
GPR151, GATA4, GJC3, SCMH1, ALG1, ERICH1, SAA4, PROSER2, PARP4, TPST1, CFAP418, LRRC18, CIITA, GCM1, ECT2L, MIR3618, SYNE2, KRTAP10-7, LOC255130, C2CD4C, EVX1, ERMN, MIR4457, ADGRG7, BMAL2,
METTL24, SLC45A2, LBP, TRABD2A, MSGN1, GZMK, ABI3, WNT4, OR10A5, MYH11, ZNF608, CD300LD-AS1, OTP, DCDC1, NKX2-4, PHOX2B, HOXC12, NKX3-1, AIFM3, SLC2A5, GNB5, ARHGAP5-AS1, ETNK2, ITGA6, C12orf75,
VAX2, LIMS2, PRKN, MIR29B1, CCL22, UBE2J1, CBX2, TCP11, CMKLR2, EGFLAM, ABCG8, ABHD5, SH3RF1, OR10H3, HABP4, MAP3K15, RTCB, PERM1, MMP28, ZFPM2, APLNR, RNF144B, MIR650, URAD, LINC02716,
NACA2, NEK5, LOC643339, RAB29, BAMBI, DCN, MIR4729, TXLNB, MIR4788, LGR4, ZNF618, FICD, FYN, ATF3, FLJ45983, TMED11P, TEKT1, HSD11B2, PRPF18, GPR25, SLC6A5, PTK7, LY75-CD302, C16orf89, ACSBG1,
ATP8A2, GLB1L3, GPR78, MATK, MCTP1, KCNIP1, SLC44A1, DLX6, ROCK1P1, NAGPA, PIWIL4, EMX2, UBE2QL1, VCAN, FGF9, DRP2, PTPRN2, GLIS1, IL17D, TMEM181, M1, NRCAM, NKAPP1, TMC1, EMBP1,
C3orf22, NPBWR2, PRTG, CCND1, DACT1, APBB1, LOC100506733, NANOG, CBX7, CLUL1, LOC100506585, OR2D2, OTX2, OCLN, LOC339894, GRAMD1C, CECR7, UNCX, OSBPL6, JAG1, NIN, ITIH5, FZD6, HHIPL2, SNORD113-5,
FBXO43, B4GALNT3, ERRFI1, LOC728739, ARID3B, OR2W1, SLC15A3, IRGC, IGFL3, FARP1, EDN1, SLC22A24, ALG5, PDLIM3, PRR5L, PRSS3, ARHGEF6, RSPO2, MAML3, SCN2B, CHST6, PPP3CA-DT, GALNT8, FAM238A, MIR934,
MIR23C, LOC100129534, PIK3CD, CCDC184, MATN2, FAM167A, CDCA7, ZPBP2, CYS1, CMTM6, VRTN, SDC2, BTC, SNORD113-7, OPHN1, ITGA2, GNGT2, MCUB, NAA30, SLC2A2, ULBP2, PLEKHO1, CABP1, MRPS35, OR10G7,
SNAI2, STYXL2, MIR449C, ZNF74, LEF1, LGALS3, PPM1F, GLT8D2, FAM107B, EMC2, WNK2, MIR4311, TMEM221, POU3F2, CCT8L2, DCDC2, WFDC1, MARCHF10, PHEX, ANTXR1, CIMIP2C, SYT2, MYT1, SMAD1, RFPL1,
OR2J2, HOXD10, HOXD13, LOC79015, FAT1, PABPC3, VSX2, GNG7, TMEM218, UPK3A, LOC284801, MIR301B, CDKN2C, ATP8B1, ADAMTS9, MIR3665, SIX6, GPNMB, SFXN1, LOC285084, MIR3145, C2orf72, TLR10, LOC100289178, HDAC9,
FBXO16, ASB15, PKP1, NPPB, CD302, RAI14, ARSL, FABP1, ARHGEF33, LINC00111, KCNG3, EPHB6, MIR1910, PAX2, CCDC63, PRELID3B, NR1D2, PPIH, SNORD114-22, ELOVL7, THEM5, COLEC12, AIF1L, CYTIP, FBXO34,
MDFI, SPINK2, LOC285740, TPTEP1, VASH1, SPP1, SSX3, MS4A15, PPFIBP1, KCNJ6, CHRNA9, SCN5A, LOC283731, MIR424, SEPHS1, CHD7, CDH3, CA4, PTGER2, LAIR1, ZDHHC11, FLJ36777, WIPF3, LAMC2, ILDR2,
BET1, TNFRSF11A, ANKRD44, RIIAD1, NDP, RPL13AP3, UGP2, GPR137C, CAMSAP2, DUSP19, MIR3074, NIPAL4, GNAI3, PPM1E, SRGAP1, RNF186, PRICKLE1, SLC41A2, PDX1, SHISAL2B, GAS6-DT, GARIN1A, RPL23AP32, MIR296, FERMT2,
EFCAB3, DUSP22, ARHGAP5, PPIE, C9orf57, IGFL1, AGTPBP1, RAB3GAP1, TACR2, CTSLP8, TSPAN5, VXN, UMODL1-AS1, PADI4, DNAI2, TFPI2, SLC25A26, SLAIN1, MIR335, DGAT2L6, FRAS1, FAM238C, HCAR1, SLC25A43, ADGRG2,
FAM151B, TMEM45A, FRG1, MIR29A, GNB4, PIP5K1B, SH3BGR, TMEM121B, LRIT1, PHYKPL, FABP2, NBL1, NR2E3, ACACB, LRFN5, TULP1, USP9X, LOC285847, TIMP2, SPO11, UBE2L6, ARHGAP17, H2AC1, CAPN5, OR2F1,
PNOC, PRXL2A, BANF2, IGIP, CRNDE, ANP32B, MIR3973, PIWIL2, LOC144571, GAA, EMILIN2, CTTNBP2, CALCR, EGFEM1P, ASB11, PACC1, ABCC6P1, LOC286367, PACRG, ALX3, TLR2, DNAJC22, IRF5, C11orf96, SHE,
UBTD2, MIR34C, NOS1AP, PLA2G2D, NPHS1, SOBP, LEUTX, ADGRB3, APCDD1L, OPTC, RAPH1, ELOVL2, MT1L, KIF19, RNF125, LINC00327, LYST, KICS2, MIR4306, MUCL3, SC5D, ATG4A, PELI2, CFAP97D1, QRFP,
LOC284648, TMC2, PLA2G1B, CLTRN, SNORD113-9, MIR4423, TRAF1, OLIG3, LRRC2, FBXO21, PDK3, SNORD114-10, ATXN1, MAPT, PXDC1, CCDC175, ANKRD62P1-PARP4P3, SLC9A2, CMC2, ATP11AUN, SNORD114-20, PRAC1, SLC25A36, ARHGEF10, CFAP92,
ANGPTL2, TTC12, STXBP5L, PAPLN, ZFHX4, MIR9-2HG, ZNF295-AS1, CHRNA5, ARMH4, LGALS8, ABHD17C, MAPK1, HPSE2, ATP5PO, TMEM266, ZFYVE9, PGM2L1, SMCHD1, NUDT4, FCAR, SLC17A8, OR10A2, FHIP2A, RSPO1, MON1B,
RFTN1, SAA2-SAA4, GBX1, ALPL, TCL6, PCP4L1, AZIN2, EIF4A3, NLRP3, BMI1, SNORD114-12, LOC729444, MSC, TMEM237, ZCCHC12, SLC38A1, OR1J1, RAB6D, C2orf80, RNU5E-1, TFF3, MIR3126, HTT-AS, KAAG1, LOC100128977,
ALPK2, NCAM1, SLC16A10, ASNSD1, FAM110C, LRRD1, FLT4, LOC63930, LINC03042, PPP1R42, TMCC2, RNF113B, TMEM229B, KATNAL2, VRK1, CSNK1G3, NXPH4, DNAI1, APOL3, SNHG28, GPR50, ERVMER34-1, CCDC158, MIR23B, SAMD11,
MPZL2, LOC255512, LOC100129550, SHCBP1L, LOC149773, BICDL2, DIPK1C, CAMK1G, RIMKLA, INSR, TMEFF1, MYBL1, ERICH6, ST3GAL6, MIR663B, STK17A, RBP1, NECAB1, PAGE4, STK33, NODAL, KRT35, LOC100288346, EIF5AL1, MIR20B,
DUSP3, FLJ41941, ROCK1, TOP3B, OVOL2, MPZL3, LINC00242, HHLA2, MCF2L-AS1, SMARCA1, PAX8, LBH, UBE2L3, HSF2BP, ZNF862, XG, CDC27, EMX2OS, APOBEC3A, KLHL22, CEP41, TMEM255B, ZNF521, CIMIP5, CHRM5,
MYCBP2, CSRP3, SLC25A18, PRSS41, DMRTB1, RCAN1, PTPN13, HOTTIP, GCKR, NFYC, GRK5, MIR3154, ZBP1, TESC, OR52E2, KLK3, PTGER4, MIR208B, DRGX, NRP1, LRRC43, ATP4B, WASF3, TMEM170B, NADK2,
VGLL4, USP18, HIF1A, ERG, GPR4, KITLG, PJA1, PIGA, THAP7-AS1, FAN1, CEP78, SERTAD4, OSR1, RAB36, BTBD17, EML6, RPS6KA4, ANK3, COX6C, MYADM, CFAP65, LINC01558, MSX2, ARHGAP10, KCNMB4,
LOC285965, ANKUB1, FRMD6-AS1, TAC1, NAA20, NMT1, TERT, KBTBD11, B4GALT6, BCR, CD99L2, TMEM208, FZD3, HTR2A, ABCA15P, FAM81B, STOX1, TMEM233, EEPD1, CTRB2, MIR548H4, FBLN7, LOC285972, SDHD, DEPTOR,
LGI1, MECOM, JAM3, ARSB, SSPN, SNORA24, OLIG2, MIR4265, RECK, LOC728716, ZNF536, LHFPL2, LINC01121, MTUS1, SGCG, CST11, SLC32A1, UTP25, BCL11B, MMS19, ABCA5, NETO2, COMTD1, HESX1, TSPAN9,
GGTA1P, E2F8, LOC400550, LHX5, ANKRD19P, MIR4277, C3orf70, ATP5MC2, NR2E1, STK32C, ACOXL, HOXA11, SNX16, ZDHHC8, FGF2, PRDM6, ULBP1, ESRP1, FAM32A, ANGPTL1, MIR27B, GNAO1, ACOT12, LOC338651, PRODH,
SPSB1, C1orf210, SLC19A4P, MIR3945, ZNF853, SCGB1D4, ALDH3A2, CHN1, ZBTB18, XPA, ZMYND11, PIK3R3, SMAD7, SYTL2, NOS2, ADARB1, MANBA, PDE9A, FOXN3, KAZN, C17orf67, ADRA2B, ZNF638, NUP214, FHIP1A,
ENDOV, LOC375196, ATF2, LOC100216001, ITPRIPL1, ZFHX3, RHOBTB1, MIR604, ERICH6B, GJC1, TEKT3, CMTM5, PLB1, KLF7, SUPT20H, LOC100130557, SHC4, KRT18P55, LINC02872, TMEM191A, PM20D2, IGFBPL1, AMBN, CEP55, APLN,
AKAP12, ABRA, LOC283761, FAM120A2P, TDRD10, JAM2, PRELID3A, RAB3GAP2, ITPR1, SP9, MIR4279, SPIC, FAXC, LOC100288524, ATXN7L1, USP17L2, HIF3A, DENND3, COPG2, SIK1, ATG7, MIR4254, LOC100499183, VEGFD, WNT2,
RPTOR, LINC02909, LOC646999, IL15RA, FRMPD2, ARHGEF7, KIR3DX1, FBXO32, SHROOM3, HCAR2, MIR4270, SDF2L1, TPH1, TMEM177, CKMT2, THBS2, ENTREP1, KIRREL2, RPRML, GNAO1-AS1, APOBEC3C, PHACTR2, GRIK1, BEND6, RBPMS2,
ELN, KCNJ15, KIF25, ADGRD1, CSF2RB, SNORD114-6, KLB, PI4KA, LHFPL6, PACSIN3, HAL, ADGRF2P, P2RY6, PLEKHA1, MIR4281, SEC61G, SEMG2, SNCAIP, RALGPS1, PRRT4, NR2F1, SSRP1, ADGRA2, LONRF2, LRRK1,
NALF1, SEMA5B, EEF2KMT, TFAP2A, MYO5A, RFPL3, MYCL, MCOLN3, KIAA1549, RTL9, TANGO2, CTRB1, PCBP3, LOC100506757, FAM194C, LOC285889, DGKZ, CA13, EIF4E1B, MAP6, FFAR2, KLRG2, PPIL2, OR10H1, BNC1,
FBXO40, PDGFRA, MZT2B, CSH1, CCN5, AP3M2, OR10H5, CAPZA2, LOC100286793, DLX6-AS1, CDK15, NSG1, RTL5, ATOX1, PTH2R, DNAH12, FAF1, C16orf46, SNORD114-7, CCR8, GFAP, PAX4, TBX5, LRP12, MIR17HG,
PTPRU, CETP, SLC25A52, RPS26P11, COQ2, YIPF6, MANSC4, CPNE5, SLC14A1, THSD1, MIR130B, MRC2, SLC16A6, SLC30A4, MIR9-2, RELN, COL19A1, CTNNB1, HCG4, MIR4526, CNOT12, CCN6, CACNG3, SOX5, PPFIA1,
STRA8, FNDC4, MND1, AGR2, SBSPON, STON1, S100B, EBF4, CECR3, C2orf15, ZBTB8A, TRMT112, SNORD113-6, ZAN, KNDC1, PHGDH, TNP2, ALLC, WFDC5, CKAP4, F2RL1, SMIM14, PGAP1, ACCS, RBMS1,
LOC152024, LOC100133286, GPR34, DCLK1, TCEAL1, TLL2, FHL1, EVX2, ETV5, TLCD5, UBE2D3, SVOPL, C1QB, MKI67, OTC, MSX2P1, MARCKS, HTR7, SLC37A1, PLPP1, GPX8, SERPINE2, ACBD7, PODN, ZNF595,
PLEKHG7, AVPR1B, KRTDAP, MIR4260, SCGB1D1, MDS2, LINC00574, ARHGAP40, TMEM215, GPRC5A, MOSMO, CGN, ITSN1, TRIM36, SMAP1, SULT6B1, PPIC, PYGO1, NUAK2, ZDHHC1, FIGNL2, HCRTR1, TRPM6, OR2W5, HOXB13,
LOC148709, GSG1L, FZD10-AS1, TBX19, C1orf21, PAX6, NEK3, BCO1, AFAP1, TUBB2B, GNG12, JAZF1, CCR6, PRDM1, DUSP5P1, CAMK1D, A4GALT, PDIA3P1, FOXC1, STXBP3, ARHGAP24, PGPEP1L, SCD5, WIPF1, TAS2R42,
PALD1, LOC100128531, MGAT4A, ACP7, SDHB, MIR1915, ZNF827, MIR4256, FBP1, EMX1, SESTD1, NLRC5, FAM171B, RUBCNL, FAM89A, MOXD1, GRM8, BACE1, GAGE10, CARD14, LOC286359, CAMTA1, RNF138P1, SAMD5, ERCC6L,
PARP1, MAGED2, CBR3, SLC18A2, SGPP1, KIF17, NSUN7, SCN1A, FRZB, MAP7D2, CERS6, GRIP2, SEPTIN5, SLC4A11, CA7, HMCN1, OFD1, HNF1A-AS1, RTN4R, MAOB, BCO2, LOC145663, RPP38-DT, DCAF5, L1TD1,
NID2, MIR449A, ARHGEF26, CACNG8, GLS2, C16orf96, WFDC2, F3, C14orf39, CLDN25, CBX3P2, RIPK4, NUDT4B, RBM47, SFRP2, GIMAP7, GPR88, TRPC1, GPR82, PDE1B, STON1-GTF2A1L, GFI1, SGCB, ARID5B, GJD4,
LOC100507156, SCNN1G, NOTCH2NLA, CYP27C1, GEM, LOC729080, TMEM176A, LOC100507127, PPP1R14C, MIR4476, COX16, ACVR1B, PKNOX2, UBE2E1, NEO1, SAXO6, BRD3, AACS, SLC4A1, MYH16, HRK, ADCY6, GPR87, DMXL2, ANXA13,
XGY2, MMP25, CDKL5, CDC20B, UMODL1, LAIR2, SSBP1, TPD52, FST, F5, HOXD9, TUBA1A, KLK7, SCARA3, MSRB3, TMEM40, GSDME, IL1R2, TMEM158, CHRNB4, DMGDH, PAMR1, ANP32A, DEPDC7, KCNS1,
CCNO, LOC100507140, LHFPL5, TMX1, UCMA, NECTIN1, LOC100499466, NIPAL1, GAB1, CAP2, HOATZ, CLMN, PAM, LY6S-AS1, VLDLR, NTN4, SLED1, ELP1, HIGD1B, CCDC174, CDC42EP3, MIR663A, PPP2R3A, C7orf33, CHRM1,
DEUP1, TMEM140, OR2Y1, DGCR5, STK39, TSPAN12, FNBP1, ANKS1B, MEIOB, LOC399715, RUNDC3A, MET, WNT1, MCF2L, SELENOK, LOC653653, HPCAL4, SMPDL3A, SGK3, MDGA1, OOEP, SLFN13, CYMP, CFAP144, RNASEH1-DT,
RCN2, ARHGEF3, FAM228A, NKAIN1, EFCAB5, PRKCG, LMOD3, MAT1A, SNX12, MIR1537, MKRN3, LINC00310, DOCK4, SH3PXD2A, IMPDH1, FBLN5, TRAPPC2, FYB1, OLFML3, GOLGA8IP, LOC100506895, MIR575, LOC286186, NWD1, RC3H1,
LECT2, VSTM1, DNM1P35, KANK1, SCN7A, CXCL1, LINC02381, FGD4, CECR2, SNX29P1, NEDD9, PRDX1, ADIG, OTX2-AS1, TMEM202, ASCL3, MIR208A, FMNL2, LOC283856, TMPO, SLC9A3-OT1, LNX1, NUAK1, KIAA1210, RLBP1,
DIPK1A, SRGAP3, GJA3, SNORA33, TMEM106C, WNK3, LOC100507421, MRPS15, SETD7, CCRL2, TMEM151B, ETV3L, SNTB2, CFAP74, HHIPL1, BCRP2, PITPNC1, VSIG1, TFCP2L1, CYP4F22, TCEAL7, FHOD3, KRT222, SH2D7, SLC16A9,
FERMT1, NEDD1, SH3D19, CA3, LHX6, PCYT1B, PLEKHB1, MIR4252, CCDC92, FZD1, PP12613, DSG3, TAS2R9, MIR4251, PRDX5, ERGIC2, CST13P, CDS1, HCK, PPM1H, FUT3, TBC1D16, ALDH1L2, S1PR1, KLHL2,
CLTCL1, ARHGEF10L, EML1, SLN, SCN4B, TBX15, IGFBP7, LRRIQ4, AFG2B, ADGRB2, BICDL1, PRSS35, ANKRD7, MIR578, LOC100288911, TNFRSF21, EWSAT1, EML5, ASPA, ZDHHC14, MEIS3, LOC145837, ECRG4, RPP25, RBIS,
STEAP2, CDKN1A, ZC3H13, SUCO, LYPLAL1, MIR34B, DCHS1, AFTPH, ANKRD26P1, CAPN9, PXDN, RNU5D-1, KIT, SH3BGRL2, NOTCH2, ULK4, SLC26A3, LAMC3, NPTXR, KCNMB1, GLDC, TNFAIP6, PLXDC2, NR3C1, GNAS,
GATB, TMT1B, MEGF6, SNORD114-11, PRDM2, NBPF1, RSPO4, TMSB15A, SOX21, MTMR9, CLRN1-AS1, PODXL, PERP, MYOF, ZDHHC23, NMRK2, EPB41L4A, PLAGL1, GTSF1L, WASHC2EP, TNFRSF19, OPRD1, CTTNBP2NL, IRF4, MIR5095,
ZSCAN4, MAP7D3, NCBP1, DKK4, OR6S1, MME, CABLES1, IFFO2, LOC100506409, CASK, CXCL10, RRS1, NHLH2, PAEP, DNAL4, EN2, ITGAD, LOC284950, RAB14, COLQ, RPL38, GPR61, COBL, HOPX, SERTAD4-AS1,
MIR503HG, LOC400238, SLC10A6, PHF21B, UGT1A10, LOC388152, COMP, GLB1L2, NEK6, SPMIP9, PAX3, OR10G2, LINC01618, AK9, COG6, LOC641518, PROK1, LPAR3, TM4SF20, LOC643723, BMPR1B, ATP6V0CP3, DMRT1, COL9A1, EVA1C,
LOC219347, DPRXP4, TRARG1, PI16, GNB1, GFPT2, SYPL2, AMPD1, LOC646903, CHURC1, PGR, PLA2G5, ENPEP, DPYD, DNAH17, ATP1B1, SV2B, LEMD1, CABYR, ZNF503-AS1, DZIP1, BTG4, RBPMS, TAL1, ADGRV1,
RPL34, CRACD, NEUROG2, GPR12, LOC154449, KSR2, MIR2116, GSG1, CHI3L2, GASK1A, EGLN1, CDK6, LOC338588, FA2H, PRRC2C, LOC339822, ZNF783, TLX3, GNG11, MAB21L1, ADGRE3, PKDCC, LOC729739, SCML4, MIR3151,
CLRN2, AVEN, TCF7L1, MYBPC1, LRP2, BAALC-AS2, C12orf56, RALGPS2, FBXO25, SNORA72, CRYZL1, ANKRD55, TMEM176B, MIR4508, SGCE, HTR1D, PTH1R, LOC284798, NEXN, TAT, ADGRD2, COQ4, RHCG, CACNG4, RGS9,
CCDC40, CHRD, ZFP41, POM121L4P, TAGAP, SLC45A3, GNAZ, MAMLD1, HTR3B, ABCC11, LHX4, SLC4A8, EPHA8, FCAMR, RASGEF1B, EDC3, SEC61B, ANKRD33B, CSGALNACT2, PCDHGB8P, ARVCF, EHF, HCAR3, CLC, VTRNA2-1,
ERICH5, IL20RA, SPATA22, LINC00028, DDC, USP13, CALML6, GAS2, NOD2, LOC643770, LINC01600, DPYS, COX7B, YIPF5, MYOM1, ANKRD34B, TMEFF2, LRRC37A5P, OXTR, MIR298, ZC3H12C, IREB2, GREB1, SPECC1, ZW10,
FMNL3, SRPX2, VCF2, FN1, SGMS2, CCDC186, LONRF3, LOC100287482, C8orf44, DPPA5, LOC401074, NUGGC, TCP10L, TESK2, RTKN2, CNPY1, FRY, HOXC10, EMP1, SRPRB, TRERF1, MIR4305, BEX2, ATP6V1H, LOC100128023,
MIR1286, HERC6, GALNT16, ERO1B, GPR161, FAM201A, RIPPLY2, WHRN, CLMB, KPNA7, ANKRD29, GJB3, ANKDD1A, PRMT2, ARHGEF37, RGS2, UROC1, OXR1, MIR3925, ATP2C2, PDZK1, FGL2, GATA6, LOC643923, HIGD2B,
VSNL1, MIR4297, CRSP8P, TMEM8B, KRT24, CALM1, CCKAR, RFX8, DUSP26, SESN3, OR2S2, PPP1R13B, MIR4266, PIWIL3, OR2K2, PGLYRP2, MMP9, MUC13, MIR3650, FOXP3, FIG4, AMBP, LRCH1, ZNF860, NCALD,
DGKG, MSI1, BHLHE41, ITGA9, LINC-PINT, SKOR1, ETNPPL, TMEM65, PRKCE, LOC388948, CEMIP2, CCDC160, SACS, GAD2, PTTG2, DAO, FCGBP, APOBEC3B, MIR129-2, CALHM4, PCNX1, MAP7, FAIM, LOC100130386, SH3RF2,
RAB3IP, TG, SOWAHB, LOC100132891, PKD2, MIR3185, DACH1, UTS2, CDH26, DCLK3, ZNF800, TMEM150C, RPL31, HES2, ENC1, DEFB125, RFTN2, BATF, SEMA3A, HHATL, CLRN1, LRRTM1, TMEM71, MIR4273, LOC145216,
RTN4RL2, ZBTB8B, LOC100506451, DLG2, APPL1, MARK1, SCP2, PPP3CA, MIR4301, RARB, DAB2, CHST4, LOC100133311, KDM7A, TBC1D1, OR10G3, ANKRD30BL, COLGALT2, ARMCX2, THBS4, CIDEA, ZNF767P, CNDP1, TAFA4, LRIG1,
HPGD, KBTBD12, CYRIA, GRK3, GPR45, KIF26B, MIER3, CXCL11, ACOX2, BMERB1, ATP5MC3, SIRAL1, NR4A3, LOC100288974, NFIL3, LZTFL1, IQGAP2, POU6F2, CSNK1A1L, GPR137B, NKAIN4, EFHD2, SLC26A4, OASL, ANTXRL,
TMEM108, MIR4285, ENPP6, PPP4R4, ALX1, ESRRA, SLC1A3, AOX2P, PLEKHA6, CSHL1, MIR449B, NR2C2, TMEM106B, MIR4274, GPR63, ATP1A4, LOC150185, TAS2R7, ZNF718, SMAD9, LOC643802, CUEDC1, BARHL2, PRKCZ, DMRTA2,
E2F6, ADAM22, KIF7, SLC7A4, DBX1, TMOD1, NAALAD2, HLA-L, TCAIM, USP44, SYPL1, ITGB5, ARLN, PFN2, RASL12, IL6ST, NPL, OR6V1, GPR155, FAM167A-AS1, OR10A4, CAMK2N2, BTBD9, MIR1915HG, RGN,
CLSTN1, DNAH2, METTL21C, KRT27, PARD3, SCML2, LOC494141, GNLY, FOXD2-AS1, FMR1, TMEM35A, TSPAN6, REP15, ATP10D, GDF10, FFAR3, DPF3, GNL2, BCL11A, KRABD1, SASH1, ENAH, CACNB4, USP49, LYSMD2,
PAX5, LOC201477, PCDHGA11, REST, RNF222, PTPRF, NENF, SLC26A5, HOXC11, GNAL, LOC338758, ABHD12B, MIR596, CGB7, STX11, VAV2, FAM120A, MIR4288, ABCC2, L3MBTL1, ASB13, ABCG5, JAZF1-AS1, ENAM, CCDC73,
ART3, IL22RA1, GPR101, PARVA, NKX6-1, EPB41L4A-DT, OR7G2, MARVELD3, OAS3, SLC30A3, ALDH3B2, LHX1, TMEM38B, FOXB1, H2BC1, MIR1306, AKAP7, ERN2, GH2, GPR37L1, CDK18, RBP3, CHRNB3, TMEM213, LINC00612,
DRD2, KIF1B, FAM131B, PPM1K, RXFP1, BHMT2, CAMSAP3, RPS6KA3, KRTAP10-3, LYPD6B, MYOC, ZBTB32, PROKR1, GPR142, GAN, IGLL5, GPR27, LOC641515, ACY3, TSPAN8, VSTM5, IGFL4, SCARF2, GNG4, SNORD114-21,
FHAD1, KLHDC8A, ADARB2, HEG1, BCAR3, NPAS3, ZDBF2, MIR3142, CFAP410, LARS2, ITPR2, FNBP1L, PPM1L, APOH, OR4F15, EMP2, CYP46A1, MPP2, HSD11B1, CNR1, C1S, ARFGEF3, MYH6, SH3RF3, BEX3,
ZNF366, DOCK5, GORAB, DUSP15, IGFN1, MAS1, RPUSD4, SCUBE3, NR3C2, B3GALT5-AS1, IKZF3, GATA3, OR2V2, ARHGAP36, PLPP6, LOC100192378, RBM46, PRDM14, CALD1, TMEM174, ABCG1, BHMT, FHL3, BHLHE40, HOXA11-AS,
ADAMTS12, ESS2, IL5RA, CLPTM1L, ANKH, TANC1, SPTBN1, DENND11, TSPAN33, LOC100130301, NPY6RP, SLC26A8, LOC644100, MAPRE2, PAX7, SLC3A1, SLC6A3, FLJ35024, LAMC1, DEFB136, CRACDL, LINC00273, ABCG2, ZCCHC18, OSBPL1A,
GNA14, SNX31, LINC00163, HES3, FGF5, CD8A, TMEM154, MYO6, MIR4790, ALG2, SIDT1, CDCA7L, SLC7A3, PHF24, BEND2, LHFPL4, MTRNR2L10, ASB14, PTGR1, PREX2, HSF5, SCN8A, BHLHE23, SINHCAF, ULBP3,
PRDM12, SLC41A1, CXADR, PTGES, FAM120B, MIR2110, SCIN, TRUB2, TMEM212, STARD5, RASSF8, OR2D3, HS6ST3, CCR5, KLK14, ATP7A, SNCB, UBE2E3, CPN1, WFDC12, OTOP1, PTGS2
